Organism: Gallus gallus
Source: Gene Ontology annotations
Aspect: biological process
Evidence codes: IEA electronic annotation

Genes annotated directly (1):
- PAFAH1B1 (platelet activating factor acetylhydrolase 1b regulatory subunit 1): involved in, IEA

GO term: microtubule cytoskeleton organization involved in establishment of planar polarity
A process that is carried out at the cellular level which results in the assembly, arrangement of constituent parts, or disassembly of cytoskeletal structures comprising microtubules and their associated proteins and contributes to the establishment of planar polarity.
Identifier: GO:0090176
Synonyms: microtubule cytoskeleton organisation involved in establishment of planar polarity
Parent terms: is a microtubule cytoskeleton organization; part of establishment of planar polarity
